Gene list: CYLD
Species: Homo sapiens
Database: Harmonizome dataset Pathway Commons Protein-Protein Interactions
Description: cylindromatosis (turban tumor syndrome). This gene is encodes a cytoplasmic protein with three cytoskeletal-associated protein-glycine-conserved (CAP-GLY) domains that functions as a deubiquitinating enzyme. Mutations in this gene have been associated with cylindromatosis, multiple familial trichoepithelioma, and Brooke-Spiegler syndrome. Alternate transcriptional splice variants, encoding different isoforms, have been characterized. [provided by RefSeq, Jul 2008] (NCBI Entrez Gene Database, 1540)
Link: http://www.ncbi.nlm.nih.gov/gene/1540
Set type: interacting protein
Association: protein-protein associations from low-throughput or high-throughput protein-protein interaction data
Measurement: association by data aggregation

Genes (289):
SPICE1, MAP2K2, SIPA1L1, RIPK2, SORBS1, TNF, HNF4A, EIF4ENIF1, SSNA1, WNK1, CDK16, USP8, SIPA1L3, TJP1, DMTN, CCDC6, TTC28, LATS2, UBL4A, NELFB, CLIP3, NOD2, OGDH, PHLDB2, AKT1,
TRADD, BLTP3B, ACTG1, CYFIP2, YWHAG, R3HDM2, OGA, NIN, RNH1, PTPA, GNAL, SAMD4A, SRGAP2, PIK3C2A, RICTOR, PTPN13, R3HDM1, DIABLO, NOTCH2, FAF2, HDAC6, PI4KB, ZCCHC8, UBC, NF1,
RADIL, SH3RF1, PUM1, EDC3, TP53BP2, WDCP, RBM14, RBM15, PPFIBP1, ENTR1, EIF4E2, CBL, MARK1, PPIP5K1, SQSTM1, RAPGEF6, SACK1B, ABLIM1, TBC1D22B, CAMK2D, DVL1, MIPOL1, SPATA2, GAPVD1, PABPN1,
CNTROB, NCKAP5L, RAF1, KLC2, EXO1, TSC2, NPLOC4, HGS, UIMC1, CRTC2, PTPN14, BABAM1, NINL, LIN7C, DENND4A, MAST2, DENND1A, MPDZ, KSR1, NCKAP1, PALS1, COL1A1, PLEKHA5, IKBKB, CSPP1,
PLEKHG1, PDZD11, ECPAS, SORBS2, KIF1B, FOXO3, CEP72, ITCH, PPM1H, CTNNB1, GARRE1, TCAF1, CLASP2, SSX2IP, CDC25C, ZFP36L2, LMO7, SH3RF3, SHKBP1, NADK, CEP170, NCKIPSD, RALGPS2, LZTS2, USP13,
GIGYF1, MTMR12, PARP8, CPVL, PATJ, TCHP, AMOTL1, IKBKG, CDK17, RPS14, FLOT2, HDAC4, YWHAQ, TNRC6B, YWHAE, MAGI1, KCTD3, CEP170B, TUBA1A, PPP2R5D, LUZP1, RTKN, KIAA1671, MARK2, NME7,
PKP4, SPATA2L, EPB41L3, OPTN, KLC4, DHX15, YWHAB, RAB11FIP1, MAP3K7, OFD1, SIPA1L2, SAMD4B, AMOT, PFDN6, CCP110, USP54, LIMD1, TBC1D4, IRS4, TRPA1, MAP3K2, STXBP4, BAG6, MPHOSPH9, ARHGEF2,
NAV1, UFD1, CCDC85C, DAB2, TGM3, FUBP3, CASK, ARHGEF12, TRIM32, MYO6, GIGYF2, RASAL2, LARP1, PFKFB2, PLEKHA1, TANC2, KCTD10, HSPA1B, STAT1, NEDD8, AURKB, KIAA0930, SH3PXD2A, TBC1D1, MOB1A,
TP53, TRAF6, KIF1C, IRS2, DENND4C, DDX17, ANAPC1, NELFA, STK3, KIAA1549, UBA52, RBMX, USP5, TPD52L1, PLEKHA7, ARAF, TRAIP, PMS1, IKBKE, PARD3, BAIAP2, CPAP, VPS33B, PMS2, GRIP1,
PKLR, CLASP1, RIGI, PKP2, PPP1R13B, TRAF7, YWHAH, REEP4, PFDN4, KRT77, HDAC5, TRAF2, SMC3, AMPD2, MARK3, BCL3, MTREX, PPFIA1, CRTC3, NOTCH1, RAB11FIP2, CEP192, SEH1L, CAMKK1, UBE2S,
TBK1, DVL3, DDX41, RIPK1, TBC1D5, NOD1, AGAP3, CDK18, TBKBP1, DLAT, SHROOM3, BAD, ANXA1, CACYBP, LIMA1, DDX6, MAP2K1, TBC1D22A, DOCK11, TLE3, PLK1, OTUB2, STAM, TNFRSF1A, HDAC7,
CGN, CEP85, JCAD, CD209, VIPAS39, YWHAZ, BRAF, USP32, RPLP0, MAVS, TJP2, CDC42EP1, PAK4, SMC1A
